Organism: Arabidopsis thaliana
Source: Gene Ontology annotations
Aspect: biological process
Evidence codes: IBA biological aspect of ancestor; IDA direct assay; IMP mutant phenotype

Genes annotated directly (5):
- KNAT1 (homeobox knotted-like protein): acts upstream of or within, IMP PMID:11917137
- CLE2 (CLAVATA3/ESR-related 2): involved in, IDA PMID:19525968
- TTG1 (Transducin/WD40 repeat-like superfamily protein): acts upstream of or within, IMP PMID:10402433
- AFO (Plant-specific transcription factor YABBY family protein): acts upstream of or within, IMP PMID:9878633 | involved in, IBA
- MYB66 (myb domain protein 66): acts upstream of or within, IMP PMID:10589676

Genes annotated directly: involved in, IBA (5):
CRC, INO, YAB2, YAB3, YAB5

Further genes annotated to more specific terms (75):
- ZWI (kinesin-like calmodulin-binding protein (ZWICHEL))
- AT5G65900 (DEA(D/H)-box RNA helicase family protein)
- GL3 (basic helix-loop-helix (bHLH) DNA-binding superfamily protein)
- AT5G41920 (GRAS family transcription factor)
- RHL2 (Spo11/DNA topoisomerase VI, subunit A protein)
- CLE1 (CLAVATA3/ESR-RELATED 1)
- AT3G28430 (CLEC16A-like protein)
- CLE10 (CLAVATA3/ESR-RELATED 10)
- CLV3 (CLAVATA3)
- CLE45 (CLAVATA3/ESR-RELATED 45)
- TTA2 (fibronectin type III domain protein (DUF1423))
- EMS1 (Leucine-rich repeat transmembrane protein kinase)
- TTA1 (class I heat shock protein, putative (DUF1423))
- TPD1 (tapetum determinant 1)
- MYB0 (myb domain protein 0)
- AT5G59305 (CLAVATA 3/ESR (CLE)-like protein)
- CLE40 (CLAVATA3/ESR-RELATED 40)
- NOV (Histidine kinase-, DNA gyrase B-, and HSP90-like ATPase family protein)
- ATMYC1 (basic helix-loop-helix (bHLH) DNA-binding superfamily protein)
- CLE20 (CLAVATA3/ESR-RELATED 20)
- CLE42 (CLAVATA3/ESR-RELATED 42)
- RING1A (RING 1A)
- LIS (WD-40 repeat family protein / small nuclear ribonucleoprotein Prp4p-like protein)
- FMA (basic helix-loop-helix (bHLH) DNA-binding superfamily protein)
- TCL2 (Homeodomain-like superfamily protein)
- KAN (Homeodomain-like superfamily protein)
- GL2 (HD-ZIP IV family of homeobox-leucine zipper protein with lipid-binding START domain-containing protein)
- CLE25 (CLAVATA3/ESR-RELATED 25)
- WOX2 (WUSCHEL related homeobox 2)
- AT1G32583 (tapetum determinant protein)
- CLE19 (CLAVATA3/ESR-RELATED 19)
- CLE22 (CLAVATA3/ESR-RELATED 22)
- CLE17 (CLAVATA3/ESR-RELATED 17)
- CLE27 (CLAVATA3/ESR-RELATED 27)
- AT4G32100 (Beta-1,3-N-Acetylglucosaminyltransferase family protein)
- EGL3 (basic helix-loop-helix (bHLH) DNA-binding superfamily protein)
- NTT (C2H2-type zinc finger family protein)
- CLE41 (CLAVATA3/ESR-RELATED 41)
- CLE12 (CLAVATA3/ESR-RELATED 12)
- CLE3 (CLAVATA3/ESR-RELATED 3)
- AT5G44585 (uncharacterized protein)
- RBR1 (retinoblastoma-related 1)
- JAG (C2H2 and C2HC zinc fingers superfamily protein)
- ETT (Transcriptional factor B3 family protein / auxin-responsive factor AUX/IAA-like protein)
- ETC2 (Homeodomain-like superfamily protein)
- CLE26 (CLAVATA3/ESR-RELATED 26)
- CLE11 (CLAVATA3/ESR-RELATED 11)
- POM1 (Chitinase family protein)
- CLE16 (CLAVATA3/ESR-RELATED 16)
- CLE4 (CLAVATA3/ESR-RELATED 4)
- CLE44 (CLAVATA3/ESR-RELATED 44)
- CLE18 (CLAVATA3/ESR-RELATED 18)
- HUA1 (floral homeotic protein (HUA1))
- CLE6 (CLAVATA3/ESR-RELATED 6)
- CLE13 (CLAVATA3/ESR-RELATED 13)
- CLE43 (CLAVATA3/ESR-RELATED 43)
- ARF4 (auxin response factor 4)
- CLE14 (CLAVATA3/ESR-RELATED 14)
- CLE21 (CLAVATA3/ESR-RELATED 21)
- SCR (GRAS family transcription factor)
- CLE9 (CLAVATA3/ESR-RELATED 9)
- ATS (Homeodomain-like superfamily protein)
- KAN3 (Homeodomain-like superfamily protein)
- KAN2 (Homeodomain-like superfamily protein)
- AT1G05835 (PHD finger protein)
- RING1B (RING 1B)
- PDR2 (phosphate deficiency response 2)
- CLE7 (CLAVATA3/ESR-RELATED 7)
- DIM1A (Ribosomal RNA adenine dimethylase family protein)
- CLE5 (CLAVATA3/ESR-RELATED 5)
- SEP3 (K-box region and MADS-box transcription factor family protein)
- TTG2 (WRKY family transcription factor family protein)
- CLE8 (CLAVATA3/ESR-RELATED 8)
- AT4G32090 (Beta-1,3-N-Acetylglucosaminyltransferase family protein)
- DEK1 (calpain-type cysteine protease family)

GO term: cell fate commitment
The cellular developmental process by which a cell establishes the intrinsic character of a cell or tissue region irreversibly committing it to a particular fate.
Identifier: GO:0045165
Parent terms: is a cellular developmental process; part of cell differentiation
Child terms with annotated genes: cell fate specification (34); cell fate determination (11); guard cell fate commitment (2); apical cell fate commitment (1); cell-cell signaling involved in cell fate commitment (37); stem cell fate commitment (2); cell fate commitment involved in formation of primary germ layer (1)
